GO term: response to water deprivation
Species: Sus scrofa
Database: Gene Ontology annotations
Description: Any process that results in a change in state or activity of a cell or an organism (in terms of movement, secretion, enzyme production, gene expression, etc.) as a result of a water deprivation stimulus, prolonged deprivation of water.
Identifier: GO:0009414
Synonyms: response to dehydration; response to drought; response to thirst
Parent terms: is a response to stress; is a response to water
Aspect: biological process
Evidence codes: ISS sequence or structural similarity

Genes annotated directly (1):
- LRP11 (LDL receptor related protein 11): involved in, ISS (occurs in amygdala)
